NCOA1 (nuclear receptor coactivator 1)
Homo sapiens, ChEA3 tissue library, lung

Content: genes co-expressed with the factor in samples of this tissue

Co-expressed genes (300):
RNF38, SMARCA2, KDM7A, CREBRF, FLI1, HECA, SOS2, PRKCB, TET2, MARCHF8, BRD10, MORC3, HIPK3, KLHL24, EIF4E3, YPEL2, CELF2, ITSN2, UBR2, WIPF1, ETV6, ELF1, PREX1, PLCL2, RC3H1,
SATB1, SNRK, STAT5B, JAK2, FRMD4B, HLA-E, ELMO1, KMT2E, MAP3K5, MTMR10, PIK3CG, PRDM2, HIPK1, LYST, BRAF, ZEB2, CARD8, PLEK, SSH2, N4BP2L1, PLXNC1, NCOA2, GUCY1A1, BICRAL, AGTPBP1,
MYLIP, SETD2, STAT3, IQGAP2, RCOR3, HYCC2, HELZ, ITPKB, PIK3R1, PLXDC2, SUSD6, TLR1, ZNF25, TMEM71, FBXL3, MAP3K2, DOCK2, ITPR1, CCDC69, GRK3, PPP2R5A, HBP1, TNRC6C, FOXO1, LCP2,
MAPRE2, MBNL1, PLCL1, SPATA13, CASS4, ADD3, SMAP2, LYN, RASSF5, MAP3K1, ITGAM, MPP7, ZCCHC2, PCGF5, MSL2, PLEKHO2, PJA2, FCHSD2, EPB41, KIDINS220, MNDA, ITGA9, JMJD1C, PPM1A, LATS1,
MAN1A1, ABTB1, TGFBR3, RAB8B, UTRN, MTSS1, ZNF33A, MARF1, KMT2C, KAT2B, CPQ, MAP3K3, YPEL5, FOXN3, STK40, C1orf21, GNA13, EFCAB14, SHOC2, NHSL2, GFOD1, TRANK1, IQSEC1, AFTPH, GNAQ,
MGAT4A, MEF2C, RASSF2, ARHGAP25, KLF3, PELI1, MTMR3, MKRN1, ARHGEF3, PHF3, KAT6B, DPYD, TNFRSF1B, CSGALNACT2, ABI1, BTN3A1, PNRC1, SYK, EPS15, RP11-437B10.1, PTPRE, TLE4, AKAP13, CPEB4, RNF144B,
SETBP1, XRN1, ZBTB34, TAB2, NFATC2, CARINH, GSAP, PIK3R5, CYTH1, STX11, STAT5A, SWT1, KDM4C, MADD, CCDC186, PHACTR1, FBXW7, RP11-213G2.3, USF3, NCK2, FAM53B, MAST3, DPEP2, TBXAS1, MYO1F,
SORL1, CSF2RB, ATXN7, SPG11, PIK3AP1, LCP1, CCSER2, BTK, NIBAN1, SACM1L, THEMIS2, PLEKHM3, GBP2, BCL6, VSIR, IKZF1, MAST4, MOB1A, WAS, ITM2B, GLUL, HLA-B, NCF4, CYRIA, TUT7,
LITAF, PRKCH, DOK2, LAPTM5, HERC1, TXNIP, NPL, RP11-632K20.7, FBXO7, INPP5D, LMBRD1, MTMR12, SLC12A6, RYBP, ZBTB16, DOCK8, ATAD2B, MFSD6, MTURN, GMFG, SLC40A1, ROCK1, TASL, DOCK11, SECISBP2,
EP300, MAN2A2, SESN1, BAZ2B, ST6GAL1, P2RY13, WAC, BLTP1, ITGB2, HLA-C, SRGN, MOB3C, TENT5C, CD302, SHROOM4, FAM8A1, CYLD, ELF2, EPC2, PIK3CA, TMCC3, TACC1, FOXO3, ST8SIA6, CDC42SE2,
HCLS1, SELL, EVI2B, DYRK1A, CDKN2D, PDE7A, LIMK2, CRKL, GPSM3, IRF2, HSH2D, USP15, CD36, CYTH4, IVNS1ABP, CGGBP1, RAP1A, CCNY, TMEM131L, BTG2, PTK2B, GTPBP1, ARHGAP31, SFMBT2, KLF11,
GAB2, STON1, IRAK3, SH3GLB1, MED13L, DOP1A, DCAF5, CREBBP, CTSS, UBA7, ZC3HAV1, BIN2, CPEB3, OSTF1, SMAD4, SYNE1, CLEC12A, DAZAP2, RABGAP1L, BMAL1, CSRNP1, ATP11B, MYCBP2, BACH1, ATP8A1
